DRG2
Homo sapiens, miEAA, miRTarBase mature

microRNAs (4):
hsa-miR-616-5p, hsa-miR-124-3p, hsa-miR-193b-3p, hsa-let-7b-5p
